Organism: Gallus gallus
Source: Gene Ontology annotations
Aspect: cellular component
Evidence codes: IBA biological aspect of ancestor; IEA electronic annotation

Genes annotated directly (1):
- NUP35 (nucleoporin 35): part of, IBA

Genes annotated directly: part of, IEA (7):
- MAD2L1 (mitotic arrest deficient 2 like 1)
- MCM3AP (minichromosome maintenance complex component 3 associated protein)
- NUP153 (nucleoporin 153)
- NUP98 (nucleoporin 98)
- PCID2 (PCI domain containing 2)
- TPR
- ZC3HC1 (zinc finger C3HC-type containing 1)

GO term: nuclear pore nuclear basket
A filamentous, cage-like assembly on the nuclear face of the nuclear pore complex (NPC). In S. cerevisiae, Mlp1p and Mlp2p are two major components of the NPC nuclear basket. In vertebrates, Tpr is a major component.
Identifier: GO:0044615
Parent terms: is a nuclear protein-containing complex; part of nuclear pore
